Organism: Homo sapiens
Source: Harmonizome dataset DisGeNET Gene-Disease Associations
Set type: disease
Association: gene-disease associations curated from genetic association studies
Measurement: genetic association by data aggregation from genome-wide association and other genetic association studies

Genes (15):
SLC26A3, EGF, EDIL3, GGT1, CDC42, IL31, IFNA13, IFNA1, FOXP3, STAT3, STK4, IFNA2, GGTLC3, EPAS1, DOCK8

Gene list: Dock8 Deficiency
Link: https://www.disgenet.org/browser/0/1/0/C4289709
